Organism: Bos taurus
Source: Gene Ontology annotations
Aspect: molecular function
Evidence codes: IBA biological aspect of ancestor; IEA electronic annotation

Genes annotated directly (5):
- CNTF: enables, IEA; IBA
- CRLF1: contributes to, IEA
- IL27 (interleukin 27): enables, IEA
- IL6ST (interleukin 6 cytokine family signal transducer): enables, IEA
- LIFR (LIF receptor subunit alpha): enables, IBA; IEA

GO term: ciliary neurotrophic factor receptor binding
Binding to a ciliary neurotrophic factor receptor.
Identifier: GO:0005127
Parent terms: is a cytokine receptor binding
